# Immune System

Organism: Rattus norvegicus
Source: Reactome, Enrichment Map gene sets
Note: members projected from human orthologs

Genes (1689):
A1bg, AABR07034730.2, AABR07044308.1, AABR07060971.1, AABR07061001.1, AABR07065782.1, AABR07065808.1, AABR07065812.2, AABR07065813.1, Aamp, Abca13, Abce1, Abi1, Abi2, Abl1, Acaa1b, Acly, Acp3, Actb, Actg1, Actr10, Actr1a, Actr1b, Actr2, Actr3,
Adam10, Adam8, Adar, Adgre5, Adgrg3, Adrm1, Aga, Ager, Agl, Agpat2, Ahsg, Aim2, Akt1, Akt2, Akt3, Alad, Aldh3b1, Aldoa, Aldoc, Alox5, Alpk1, Ampd3, Anapc1, Anapc10, Anapc13,
Anapc2, Anapc4, Anapc5, Anapc7, Ano6, Anpep, Anxa2, Aoc1, Ap1b1, Ap1g1, Ap1m1, Ap1m2, Ap1s1, Ap1s2, Ap1s3, Ap2a1, Ap2a2, Ap2b1, Ap2m1, Ap2s1, Apaf1, Apeh, Apob, App, Aprt,
Arel1, Arf1, Arg1, Arhgap45, Arhgap9, Arih1, Arih2, Arl8a, Armc8, Arpc1a, Arpc1b, Arpc2, Arpc3, Arpc4, Arpc5, Arsa, Arsb, Art1, Asah1, Asb1, Asb11, Asb12, Asb13, Asb14, Asb15,
Asb16, Asb17, Asb18, Asb4, Asb5, Asb6, Asb7, Asb8, Asb9, Atad3a, Atf1, Atf2, Atg7, Atox1, Atp11a, Atp11b, Atp6ap2, Atp6v0a1, Atp6v0a4, Atp6v0b, Atp6v0c, Atp6v0d1, Atp6v0d2, Atp6v0e1, Atp6v0e2,
Atp6v1a, Atp6v1b1, Atp6v1b2, Atp6v1c1, Atp6v1c2, Atp6v1d, Atp6v1e1, Atp6v1e2, Atp6v1f, Atp6v1g1, Atp6v1g2, Atp6v1g3, Atp6v1h, Atp7a, Atp8a1, Atp8b4, B2m, Baiap2, Bcl10, Bcl2l1, Becn1, Bin2, Birc2, Birc3, Blmh,
Blnk, Bpi, Bpifa1, Bpifa2, Bpifb1, Bpifb2, Bpifb4, Bpifb6, Bri3, Brk1, Brwd1, Bst1, Bst2, Btbd1, Btbd6, Btk, Btla, Btn1a1, Btn2a2, Btnl2, Btnl9, Btrc, C10h1orf35, C1qa, C1qb,
C1qc, C1r, C1s, C2, C3, C3ar1, C4a, C4b, C5, C5ar1, C5ar2, C6, C9, Cab39, Calm3, Calr, Camk2a, Camk2b, Camk2d, Camk2g, Camp, Cand1, Cant1, Canx, Cap1,
Capn1, Capza1, Capza2, Capza3, Capzb, Card11, Card9, Casp1, Casp2, Casp3, Casp8, Casp9, Cat, Cbl, Cblb, Cbll1, Ccnf, Ccr6, Cct2, Cct8, Cd101, Cd14, Cd160, Cd177, Cd180,
Cd19, Cd1d1, Cd200, Cd200r1l, Cd207, Cd209a, Cd22, Cd226, Cd247, Cd274, Cd28, Cd300a, Cd300c2, Cd300c2l1, Cd300e, Cd300lb, Cd300lg, Cd33, Cd34, Cd36, Cd3d, Cd3e, Cd3g, Cd4, Cd40,
Cd40lg, Cd44, Cd46, Cd47, Cd53, Cd55, Cd59b, Cd63, Cd68, Cd74, Cd79a, Cd79b, Cd80, Cd81, Cd86, Cd8a, Cd8b, Cd93, Cd96, Cda, Cdc16, Cdc20, Cdc23, Cdc26, Cdc27,
Cdc34, Cdc42, Cdc50a, Cdk1, Cdk13, Ceacam1, Ceacam6, Cenpe, Cep290, Cfd, Cfh, Cfhr2, Cfi, Cfp, Cgm4, Chga, Chi3l1, Chit1, Chrnb4, Chuk, Ckap4, Clcf1, Clec4d, Clec4e, Clec4g,
Clec5a, Clec7a, Clta, Cltc, Clu, Cmtm6, Cnn2, Cnpy3, Cntf, Cntfr, Colec10, Commd3, Commd9, Copb1, Cotl1, Cpb2, Cpn1, Cpn2, Cpne1, Cpne3, Cpped1, Cr1l, Cr2, Cracr2a, Crebbp,
Creg1, Crispld2, Crk, Crkl, Crlf1, Crp, Crtam, Csf1, Csf1r, Csf2, Csf2rb, Csf3, Csk, Csnk2b, Cst3, Cstb, Ctf1, Ctla4, Ctnnb1, Cts7l2, Ctsa, Ctsb, Ctsc, Ctsd, Ctse,
Ctsf, Ctsg, Ctsh, Ctsk, Ctsl, Ctso, Ctss, Ctsz, Cul1, Cul2, Cul3, Cul5, Cul7, Cxadr, Cxcl1, Cxcr1, Cxcr2, Cyb5r3, Cyba, Cybb, Cyfip1, Cyfip2, Cyld, Dapp1, Dcaf1,
Dctn1, Dctn2, Dctn3l1, Dctn4, Dctn5, Dctn6, Ddost, Ddx3, Ddx3x, Ddx41, Defa24, Defa3, Defa31, Defa5, Defa6, Defa8, Defa9, Defal1, Defb1, Defb14, Defb17, Defb18, Defb21, Defb24, Defb25,
Defb28, Defb30, Defb36, Defb4, Defb42, Defb43, Defb44, Defb47, Degs1, Dera, Det1, Dgat1, Dhx36, Dhx9, Diaph1, Dnajc13, Dnajc3, Dnajc5, Dnase1l1, Dnm1, Dnm2, Dnm3, Dock2, Dok3, Dpp7,
Dsc1, Dsg1, Dsn1, Dsp, Dtx3l, Dtx4, Dus2, Dusp3, Dusp4, Dusp6, Dusp7, Dync1h1, Dync1i1, Dync1i2, Dync1li1, Dync1li2, Dynll1, Dynll2, Dynlt1, Dzip3, Ear1, Ear1l1, Ebi3, Ecsit, Eda,
Eda2r, Edar, Edaradd, Eea1, Eef1a1, Eef2, Eif2ak2, Eif4a1, Eif4a2, Eif4a3, Eif4e, Eif4e3, Eif4g1, Eif4g2, Eif4g3, Elane, Elmo1, Elmo2, Elob, Eloc, Enpp4, ENSRNOG00000062324, ENSRNOG00000062682, ENSRNOG00000062762, ENSRNOG00000062853,
ENSRNOG00000062915, ENSRNOG00000062976, ENSRNOG00000063148, ENSRNOG00000063329, ENSRNOG00000063340, ENSRNOG00000063341, ENSRNOG00000063422, ENSRNOG00000063550, ENSRNOG00000063572, ENSRNOG00000063707, ENSRNOG00000063791, ENSRNOG00000064041, ENSRNOG00000064061, ENSRNOG00000064085, ENSRNOG00000064129, ENSRNOG00000064245, ENSRNOG00000064390, ENSRNOG00000064481, ENSRNOG00000064486, ENSRNOG00000064524, ENSRNOG00000064582, ENSRNOG00000064836, ENSRNOG00000065160, ENSRNOG00000065181, ENSRNOG00000065237,
ENSRNOG00000065406, ENSRNOG00000065554, ENSRNOG00000065564, ENSRNOG00000065629, ENSRNOG00000065670, ENSRNOG00000065675, ENSRNOG00000065690, ENSRNOG00000065855, ENSRNOG00000065908, ENSRNOG00000065955, ENSRNOG00000066010, ENSRNOG00000066072, ENSRNOG00000066203, ENSRNOG00000066380, ENSRNOG00000066406, ENSRNOG00000066431, ENSRNOG00000066475, ENSRNOG00000066785, ENSRNOG00000066812, ENSRNOG00000066814, ENSRNOG00000066867, ENSRNOG00000066904, ENSRNOG00000066922, ENSRNOG00000066926, ENSRNOG00000066971,
ENSRNOG00000067010, ENSRNOG00000067025, ENSRNOG00000067233, ENSRNOG00000067273, ENSRNOG00000067516, ENSRNOG00000067603, ENSRNOG00000067643, ENSRNOG00000067679, ENSRNOG00000067708, ENSRNOG00000067883, ENSRNOG00000068055, ENSRNOG00000068059, ENSRNOG00000068074, ENSRNOG00000068381, ENSRNOG00000068499, ENSRNOG00000068847, ENSRNOG00000069029, ENSRNOG00000069193, ENSRNOG00000069427, ENSRNOG00000069491, ENSRNOG00000069766, ENSRNOG00000069828, ENSRNOG00000069901, ENSRNOG00000069940, ENSRNOG00000070091,
ENSRNOG00000070192, ENSRNOG00000070244, ENSRNOG00000070247, ENSRNOG00000070481, ENSRNOG00000070810, ENSRNOG00000070812, ENSRNOG00000070816, ENSRNOG00000070832, ENSRNOG00000070909, ENSRNOG00000070933, ENSRNOG00000070986, ENSRNOG00000071049, ENSRNOG00000071091, Ep300, Eppin, Epx, Erap1, Erp44, F2, Faap100, Faap20, Faap24, Fabp5, Fadd, Faf2,
Fanca, Fancb, Fancc, Fance, Fancf, Fancg, Fancl, Fancm, Fbxl15, Fbxl16, Fbxl18, Fbxl19, Fbxl21, Fbxl3, Fbxl4, Fbxl5, Fbxl7, Fbxo10, Fbxo11, Fbxo15, Fbxo17, Fbxo2, Fbxo21, Fbxo22, Fbxo27,
Fbxo30, Fbxo31, Fbxo32, Fbxo4, Fbxo40, Fbxo41, Fbxo44, Fbxo6, Fbxo7, Fbxo9, Fbxw10, Fbxw11, Fbxw17, Fbxw2, Fbxw4, Fbxw5, Fbxw7, Fbxw8, Fbxw9, Fcer1a, Fcer1g, Fcgr1a, Fcgr2a, Fcgr2b, Fcgr3a,
Fcna, Fcnb, Fga, Fgb, Fgg, Fgl2, Fgr, Fkbp1a, Fkbp5, Flnb, Flt3, Folr2, Fos, Foxo3, Fpr1, Fpr2, Frk, Frmpd3, Fth1, Fth1-ps5, Ftl1, Ftl1l2, Fuca1, Fuca2, Fyb1,
Fyn, Fzr1, Gaa, Gab2, Galns, Gan, Gca, Gdi2, Ggh, Gh1, Ghdc, Ghr, Gla, Glb1, Glipr1, Glmn, Gm2a, Gmfg, Gns, Golga7, Gpi, Gpr84, Grap2, Grb10, Grb2,
Grn, Gsdmd, Gsdme, Gsn, Gstp1, Gusb, Gyg1, H2-m10.6l, H3c15, Hace1, Hbb-b1, Hck, Hcst, Hebp2, Hectd1, Hectd2, Hectd3, Hecw2, Herc1, Herc2, Herc3, Herc4, Herc6, Hexb, Hgsnat,
Hk3, Hmgb1, Hmgb1l1, Hmgb1l2, Hmox2, Hp, Hpse, Hras, Hsp90aa1, Hsp90ab1, Hsp90b1, Hspa1a, Hspa1b, Hspa1l, Hspa2, Hspa5, Hspa8, Hvcn1, Icam1, Icam2, Icam4, Icam5, Icos, Icoslg, Idh1,
Ifi30, Ifi44, Ifi44l, Ifit1bl, Ifitm1, Ifitm2, Ifitm2-ps2, Ifitm3, Ifitm3-ps1, Ifitm3-ps2, Ifitm6, Ifna1, Ifna4, Ifna4l1, Ifnar1, Ifnar2, Ifnb1, Ifng, Ifngr1, Ifngr2, Ifnl1, Ifnl3, Ifnlr1, Igf2r, Ighl4,
Igkv2-112l1, Igkv8-30l1, Igkvl-ps6, Igkvl10, Igkvl12, Igkvl13, Iglc1, Igll1, Ikbkb, Ikbke, Ikbkg, Il10, Il10ra, Il10rb, Il11, Il11ra1, Il12a, Il12b, Il12rb1, Il12rb2, Il13, Il13ra1, Il13ra2, Il15, Il15ra,
Il16, Il18, Il18bp, Il18r1, Il18rap, Il19, Il1a, Il1b, Il1f10, Il1r1, Il1r2, Il1rap, Il1rapl1, Il1rl1, Il1rl2, Il1rn, Il2, Il20, Il20ra, Il20rb, Il21, Il21r, Il22, Il22ra1, Il22ra2,
Il23a, Il23r, Il24, Il27, Il2ra, Il2rb, Il3, Il31, Il31ra, Il33, Il34, Il36a, Il36b, Il36g, Il36rn, Il3ra, Il4, Il4r, Il5, Il6, Il6r, Il6st, Il7, Il7r, Il9,
Il9r, Ilf2, Ilf3, Impdh1, Impdh2, Inpp5d, Inppl1, Iqgap1, Iqgap2, Irak1, Irak2, Irak3, Irak4, Irf3, Irf5, Irf7, Irf9, Irs1, Irs2, Isg15, Ist1, Itch, Itga4, Itgal, Itgav,
Itgax, Itgb1, Itgb2, Itgb5, Itgb7, Itk, Itln1, Itpr1, Itpr2, Itpr3, Jak1, Jak2, Jak3, Jaml, Jun, Jup, Kbtbd7, Kbtbd8, Kcmf1, Kcnab2, Kctd6, Kctd7, Keap1, Kif11, Kif12,
Kif13b, Kif15, Kif16b, Kif18a, Kif18b, Kif19, Kif1a, Kif1b, Kif1c, Kif20a, Kif20b, Kif21a, Kif21b, Kif22, Kif23, Kif26a, Kif26b, Kif27, Kif28, Kif2a, Kif2b, Kif2c, Kif3a, Kif3b, Kif3c,
Kif4a, Kif4b, Kif5a, Kif5b, Kif6, Kif9, Kifap3, Kifc1, Kifc2, Kir3dl1, Klc1, Klc2, Klc3, Klc4, Klhl11, Klhl13, Klhl2, Klhl20, Klhl21, Klhl22, Klhl25, Klhl3, Klhl41, Klhl5, Klrc1,
Klrc2, Klrd1, Klrk1, Kpna1, Kpnb1, Kras, Krt1, Lag3, Lair1, Lamp1, Lamp2, Lamtor1, Lamtor3, Lat, Lat2, Lbp, Lck, Lcn2, Lcp2, Leap2, Lgals3, Lgmn, Lif, Lifr, Lilra5,
Lilrb2, Lilrb3, Lilrb3l, Lilrc2, Limk1, Lmo7, Lnpep, Lnx1, LOC100910497, LOC102554637, LOC120093164, LOC120103158, LOC120103159, LOC120103160, LOC120103161, LOC120103162, LOC120103163, LOC134483981, LOC134485274, Lonrf1, Lpcat1, Lpo, Lrr1, Lrrc14, Lrrc41,
Lrrc7, Lrsam1, Lta, Lta4h, Ltb, Ltbr, Ltf, Ltn1, Ly86, Ly96, Lyn, Lyz2, Madcam1, Magt1, Malt1, Man2b1, Manba, Map2k3, Map2k4, Map2k6, Map2k7, Map3k1, Map3k14, Map3k3, Map3k7,
Map3k8, Mapk1, Mapk10, Mapk11, Mapk12, Mapk13, Mapk14, Mapk3, Mapk7, Mapk8, Mapk9, Mapkap1, Mapkapk2, Mapkapk3, Mapt, Masp1, Masp2, Mavs, Mbl2, Mcemp1, Mefv, Mex3c, Mgrn1, Mgst1, Mib2,
Mif, Mkrn1, Mlec, Mlst8, Mme, Mmp25, Mmp8, Mmp9, Mnda, Mospd2, Mpo, Mrc1, Mrc2, Mre11, Ms4a2, Ms4a3, Mtor, Mvp, Mx2, Myd88, Myh9, Mylip, Myo10, Myo1c, Myo5a,
Myo9b, N4bp1, Naprt, Nbeal2, Ncf1, Ncf2, Ncf4, Nck1, Nckap1, Nckap1l, Nckipsd, Ncstn, Ndufc2, Nectin2, Nedd4, Nedd4l, Neu1, Nf2, Nfam1, Nfasc, Nfatc1, Nfatc2, Nfatc3, Nfkb2, Nfkbia,
Nfkbib, Nfkbie, Nhlrc3, Nit2, Nkiras1, Nkiras2, Nlrc5, Nlrp1a, Nlrp3, Nlrp4, Nlrx1, Nme2, Nod1, Nod2, Nos1, Nos2, Nos3, Np4, Npc2, Npepps, Npm1, Nras, Oasl, Olfm4, Olr1,
Optn, Orm1, Ormdl3, Osbpl1a, Oscar, Osm, Osmr, Ostf1, P2rx1, P2rx7, P4hb, Pa2g4, Padi2, Pafah1b2, Pag1, Pak1, Pak2, Pak3, Panx1, Pdap1, Pdcd1, Pdcd1lg2, Pde12, Pdia3, Pdpk1,
Pdxk, Pdzd11, Pecam1, Peli1, Peli2, Peli3, Pfkl, Pgam1, Pglyrp1, Pglyrp2, Pglyrp4, Pgm1, Pgm2, Pgrmc1, Pianp, Pias1, Pigr, Pik3ap1, Pik3c3, Pik3ca, Pik3cb, Pik3cd, Pik3cg, Pik3r1, Pik3r2,
Pik3r3, Pik3r4, Pik3r5, Pik3r6, Pin1, Pirb, Pja1, Pja2, Pkml1, Pkp1, Pla2g2a, Pla2g6, Plac8, Plau, Plaur, Plcg1, Plcg2, Pld1, Pld2, Pld3, Pld4, Plekho2, Plpp4, Plpp5, Pnp,
Ppbp, Ppia, Ppl, Ppm1b, Ppp2ca, Ppp2cb, Ppp2r1a, Ppp2r1b, Ppp2r5a, Ppp2r5b, Ppp2r5c, Ppp2r5d, Ppp2r5e, Ppp3ca, Ppp3cb, Ppp3r1, Prcp, Prdx4, Prdx6, Prg2, Prg3, Prkaca, Prkacb, Prkcb, Prkcd,
Prkce, Prkcq, Prkg1, Prkn, Prkra, Prl, Prlr, Prr5, Prss1, Prss2, Prss2l1, Prss3, Prtn3, Psap, Psen1, Psg29, Psgb1, Psma1, Psma2, Psma3, Psma4, Psma5, Psma6, Psma7, Psmb1,
Psmb10, Psmb2, Psmb3, Psmb4, Psmb5, Psmb6, Psmb6l1, Psmb7, Psmb8, Psmb9, Psmc1, Psmc2, Psmc3, Psmc4, Psmc5, Psmc6, Psmd1, Psmd11, Psmd12, Psmd13, Psmd14, Psmd2, Psmd3, Psmd6, Psmd7,
Psmd8, Psme1, Psme2, Pstpip1, Ptafr, Pten, Ptges2, Ptk2, Ptk2b, Ptpn1, Ptpn11, Ptpn2, Ptpn22, Ptpn4, Ptpn6, Ptprb, Ptprc, Ptprj, Ptprn2, Ptprz1, Ptx3, Pvr, Pycard, Pygb, Pygl,
Qpct, Qsox1, Rab10, Rab14, Rab18, Rab27a, Rab31, Rab37, Rab3a, Rab3d, Rab44, Rab4b, Rab5b, Rab5c, Rab6a, Rab7a, Rab9b, Rac1, Rac2, Racgap1, Raf1, Rap1a, Rap1b, Rap1gap, Rap1gap2,
Rap2b, Rap2c, Rapgef1, Rapgef3, Rapgef4, Rasgrp1, Rasgrp2, Rasgrp3, Rbbp6, Rbck1, Rbsn, Rbx1, Rchy1, Reg3a, Reg3b, Reg3g, Rela, Relb, Retn, Rhoa, Rhof, Rhog, Rictor, Rig1, Rilp,
Ripk1, Ripk2, Ripk3, Rnase17, Rnase2, Rnase3, Rnase6, Rnasel, Rnf111, Rnf114, Rnf115, Rnf123, Rnf126, Rnf130, Rnf138, Rnf14, Rnf144b, Rnf182, Rnf19a, Rnf19b, Rnf213, Rnf217, Rnf220, Rnf25, Rnf34,
Rnf4, Rnf41, Rnf6, Rnf7, Rock1, Rps27a, Rps6ka1, Rps6ka2, Rps6ka3, Rps6ka5, RT1-A-ps, RT1-Ba, RT1-Bb, RT1-CE1, RT1-CE10, RT1-CE14, RT1-CE16, RT1-CE2, RT1-Da, RT1-Db1, RT1-Db2, RT1-DMa, RT1-DMb, RT1-DOa, RT1-DOb,
Rt1-ec3, RT1-Ha, RT1-Hb-ps1, RT1-M1-2, RT1-M1-4, RT1-M1-5, RT1-M10-ps1, RT1-M10-ps5, RT1-M2, RT1-M3-1, RT1-M5, RT1-N3, RT1-O1l1, RT1-S3, S100a1, S100a11, S100a8, S100a9, S100b, Sar1b, Sarm1, Scamp1, Sdc1, Sdcbp, Sec13,
Sec22b, Sec23a, Sec24a, Sec24b, Sec24c, Sec24d, Sec31a, Sell, Serpina1, Serpinb10, Serpinb12, Serpinb1a, Serpinb3, Serpinb6a, Serping1, Sh2b1, Sh3gl2, Sh3kbp1, Sh3rf1, Shc1, Siah1, Siah2, Siglec1, Siglec15, Siglece,
Siglecf, Siglecg, Siglech, Sipa1, Sirpa, Sirpal1, Skp1, Skp2, Slamf6, Slamf7, Slc11a1, Slc15a4, Slc27a2, Slc2a3, Slc2a5, Slc44a2, Slco4c1, Slpi-ps2, Smarca4, Smurf1, Smurf2, Snap23, Snap25, Snap29, Snca,
Socs1, Socs3, Socs5, Sorbs2, Sos1, Sos2, Sphk1, Spsb1, Spsb2, Spsb4, Sptan1, Sptbn2, Sqstm1, Src, Srp14, Stat1, Stat2, Stat3, Stat5a, Stat5b, Stat6, Stath, Stbd1, Stim1, Sting1,
Stk10, Stk11ip, Stom, Stub1, Stx1a, Stx3, Stx4, Stxbp2, Sugt1, Sumo1, Svip, Svs3b, Syk, Syngr1, Tab1, Tab2, Tab3, Tank, Tap1, Tap2, Tapbp, Tarbp2, Tarm1, Tasl, Tax1bp1,
Tbc1d10c, Tbk1, Tcirg1, Tec, Them4, Thop1, Ticam1, Ticam2, Tifa, Timp2, Tirap, Tlr1, Tlr10, Tlr2, Tlr4, Tlr6, Tlr7, Tlr8, Tlr9, Tmbim1, Tmc6, Tmem179b, Tmem63a, Tnf, Tnfaip3,
Tnfaip6, Tnfrsf11a, Tnfrsf11b, Tnfrsf12a, Tnfrsf13b, Tnfrsf13c, Tnfrsf14, Tnfrsf17, Tnfrsf18, Tnfrsf1a, Tnfrsf1b, Tnfrsf25, Tnfrsf4, Tnfrsf8, Tnfrsf9, Tnfsf11, Tnfsf12, Tnfsf13, Tnfsf13b, Tnfsf14, Tnfsf15, Tnfsf18, Tnfsf4, Tnfsf8, Tnfsf9,
Tollip, Tom1, Tomm70, Tp53, Tpp2, Traf2, Traf3, Traf6, Traf7, Traip, Trappc1, Trat1, Trav19, Trbv16, Trem1, Trem2, Treml2, Treml4, Trib3, Trim11, Trim21, Trim25, Trim32, Trim36, Trim37,
Trim39, Trim41, Trim50, Trim56, Trim63, Trim69, Trim71, Trim9, Trip12, Trpc1, Trpm2, Try10, Try5, Tslp, Tspan14, Ttr, Tubb4b, Tubb5, Txk, Txlna, Txn1, Txndc5, Txnip, Tyk2, Tyrobp,
Uba1, Uba3, Uba5, Uba6, Uba7, Ubac1, Ubb, Ubbl1, Ubc, Ube2a, Ube2b, Ube2c, Ube2d1, Ube2d2, Ube2d3, Ube2e1, Ube2e2, Ube2e3, Ube2f, Ube2g1, Ube2g2, Ube2h, Ube2j1, Ube2j2, Ube2k,
Ube2l3, Ube2l6, Ube2m, Ube2o, Ube2q1, Ube2q2, Ube2r2, Ube2s, Ube2u, Ube2v1l1, Ube2v2, Ube2w, Ube2z, Ube3a, Ube3b, Ube3c, Ube3d, Ube4a, Ubox5, Ubr1, Ubr2, Ubr4, Ufl1, Unc13d, Unc93b1,
Unkl, Usp14, Usp18, Vamp2, Vamp3, Vamp7, Vamp8, Vapa, Vat1, Vav1, Vav2, Vav3, Vcam1, Vcl, Vcp, Vhl, Vnn1, Vps35l, Vrk3, Wasf1, Wasf2, Wasf3, Wipf1, Wipf3, Wsb1,
Wwp1, Xdh, Xiap, Xrcc5, Xrcc6, Ybx1, Yes1, Ypel5, Ywhab, Ywhaz, Zap70, Zbtb16, Znrf1, Znrf2

Identifier: 10184555
